GO term: artery smooth muscle contraction
Species: Bos taurus
Database: Gene Ontology annotations
Description: A process in which force is generated within smooth muscle tissue, resulting in a change in muscle geometry. This process occurs in the artery. Force generation involves a chemo-mechanical energy conversion step that is carried out by the actin/myosin complex activity, which generates force through ATP hydrolysis. The artery is a vessel carrying blood away from the heart.
Identifier: GO:0014824
Parent terms: is a tonic smooth muscle contraction; is a vascular associated smooth muscle contraction
Aspect: biological process
Evidence codes: IEA electronic annotation

Genes annotated directly (3):
- EDN1 (endothelin 1): involved in, IEA
- EDN2 (endothelin 2): involved in, IEA
- EDNRA (endothelin receptor type A): involved in, IEA
